Organism: Homo sapiens
Source: DISEASES (Jensen lab), knowledge channel; confidence from 1 to 5

Genes annotated directly (2):
- CACNA1S (calcium voltage-gated channel subunit alpha1 S): confidence 5, MedlinePlus
- SCN4A (sodium voltage-gated channel alpha subunit 4): confidence 5, MedlinePlus

Term: hypokalemic periodic paralysis
An autosomal dominant familial disorder characterized by recurrent episodes of skeletal muscle weakness associated with falls in serum potassium levels. The condition usually presents in the first or second decade of life with attacks of trunk and leg paresis during sleep or shortly after awakening. Symptoms may persist for hours to days and generally are precipitated by exercise or a meal high in carbohydrates. (Adams et al., Principles of Neurology, 6th ed, p1483)
Identifier: DOID:14452
Synonyms: familial hypokalemic periodic paralysis; familial periodic paralysis; HOKPP; HYPOKPP; HYPOPP; Periodic Paralysis- Hypokalemics
Parent terms: is a familial periodic paralysis
